Methylcitrate cycle
Mus musculus, PANTHER Pathway, Enrichment Map gene sets

Identifier: P02754
Note: members projected from human orthologs

Genes (2):
- Aco1 (aconitase 1)
- Ireb2 (iron responsive element binding protein 2)
